Muscle-t Cell
Homo sapiens, Enrichr library Tabula Sapiens

Set type: marker genes of a cell type
Resource: https://tabula-sapiens-portal.ds.czbiohub.org/

Genes (100):
- ANXA1 (annexin A1)
- B2M (beta-2-microglobulin)
- BTG1 (BTG anti-proliferation factor 1)
- CALM1 (calmodulin 1)
- CNOT6L (CCR4-NOT transcription complex subunit 6 like)
- CXCR4 (C-X-C motif chemokine receptor 4)
- EEF1A1 (eukaryotic translation elongation factor 1 alpha 1)
- EIF1 (eukaryotic translation initiation factor 1)
- FAU (FAU ubiquitin like and ribosomal protein S30 fusion)
- FTH1 (ferritin heavy chain 1)
- FTL (ferritin light chain)
- H3-3B (H3.3 histone B)
- HLA-B (major histocompatibility complex, class I, B)
- HSP90AA1 (heat shock protein 90 alpha family class A member 1)
- HSP90AB1 (heat shock protein 90 alpha family class B member 1)
- HSPA1A (heat shock protein family A (Hsp70) member 1A)
- HSPA8 (heat shock protein family A (Hsp70) member 8)
- IL7R (interleukin 7 receptor)
- JUND (JunD proto-oncogene, AP-1 transcription factor subunit)
- MT-ATP6 (mitochondrially encoded ATP synthase 6)
- MT-CO1 (mitochondrially encoded cytochrome c oxidase I)
- MT-CO2 (mitochondrially encoded cytochrome c oxidase II)
- MT-CO3 (mitochondrially encoded cytochrome c oxidase III)
- MT-CYB (mitochondrially encoded cytochrome b)
- MT-ND1 (mitochondrially encoded NADH dehydrogenase 1)
- MT-ND2 (mitochondrially encoded NADH dehydrogenase 2)
- MT-ND3 (mitochondrially encoded NADH dehydrogenase 3)
- MT-ND4 (mitochondrially encoded NADH dehydrogenase 4)
- MT-ND5 (mitochondrially encoded NADH dehydrogenase 5)
- NACA (nascent polypeptide associated complex subunit alpha)
- PTMA (prothymosin alpha)
- PTPRC (protein tyrosine phosphatase receptor type C)
- RPL10A (ribosomal protein L10a)
- RPL11 (ribosomal protein L11)
- RPL12 (ribosomal protein L12)
- RPL13A (ribosomal protein L13a)
- RPL14 (ribosomal protein L14)
- RPL15 (ribosomal protein L15)
- RPL18 (ribosomal protein L18)
- RPL18A (ribosomal protein L18a)
- RPL19 (ribosomal protein L19)
- RPL21 (ribosomal protein L21)
- RPL23A (ribosomal protein L23a)
- RPL26 (ribosomal protein L26)
- RPL27A (ribosomal protein L27a)
- RPL28 (ribosomal protein L28)
- RPL29 (ribosomal protein L29)
- RPL3 (ribosomal protein L3)
- RPL30 (ribosomal protein L30)
- RPL32 (ribosomal protein L32)
- RPL34 (ribosomal protein L34)
- RPL35 (ribosomal protein L35)
- RPL35A (ribosomal protein L35a)
- RPL36 (ribosomal protein L36)
- RPL37 (ribosomal protein L37)
- RPL37A (ribosomal protein L37a)
- RPL38 (ribosomal protein L38)
- RPL39 (ribosomal protein L39)
- RPL41 (ribosomal protein L41)
- RPL5 (ribosomal protein L5)
- RPL7A (ribosomal protein L7a)
- RPL8 (ribosomal protein L8)
- RPL9 (ribosomal protein L9)
- RPLP1 (ribosomal protein lateral stalk subunit P1)
- RPLP2 (ribosomal protein lateral stalk subunit P2)
- RPS11 (ribosomal protein S11)
- RPS13 (ribosomal protein S13)
- RPS14 (ribosomal protein S14)
- RPS15 (ribosomal protein S15)
- RPS15A (ribosomal protein S15a)
- RPS16 (ribosomal protein S16)
- RPS18 (ribosomal protein S18)
- RPS19 (ribosomal protein S19)
- RPS2 (ribosomal protein S2)
- RPS20 (ribosomal protein S20)
- RPS21 (ribosomal protein S21)
- RPS23 (ribosomal protein S23)
- RPS24 (ribosomal protein S24)
- RPS26 (ribosomal protein S26)
- RPS27 (ribosomal protein S27)
- RPS27A (ribosomal protein S27a)
- RPS28 (ribosomal protein S28)
- RPS29 (ribosomal protein S29)
- RPS3 (ribosomal protein S3)
- RPS3A (ribosomal protein S3A)
- RPS4X (ribosomal protein S4 X-linked)
- RPS6 (ribosomal protein S6)
- RPS7 (ribosomal protein S7)
- RPS8 (ribosomal protein S8)
- RPS9 (ribosomal protein S9)
- SMCHD1 (structural maintenance of chromosomes flexible hinge domain containing 1)
- SRGN (serglycin)
- TMSB10 (thymosin beta 10)
- TMSB4X (thymosin beta 4 X-linked)
- TPT1 (tumor protein, translationally-controlled 1)
- TSC22D3 (TSC22 domain family member 3)
- TXNIP (thioredoxin interacting protein)
- UBA52 (ubiquitin A-52 residue ribosomal protein fusion product 1)
- VIM (vimentin)
- ZFP36L2 (ZFP36 like 2 zinc finger CCCH-type)
